Organism: Mus musculus
Source: Gene Ontology annotations
Aspect: molecular function
Evidence codes: ISO sequence orthology

Genes annotated directly (1):
- Ramp1 (receptor (calcitonin) activity modifying protein 1): enables, ISO

GO term: calcitonin gene-related peptide binding
Binding to calcitonin gene-related peptide (CGRP).
Identifier: GO:1990407
Synonyms: calcitonin-gene-related peptide binding; calcitonin-gene-related polypeptide binding; CGRP polypeptide binding
Parent terms: is a calcitonin family binding
